# NUDT4

Organism: Homo sapiens
Source: miEAA, NPInter mature

microRNAs (28):
- hsa-miR-3166
- hsa-miR-4328
- hsa-miR-632
- hsa-miR-452-3p
- hsa-miR-17-3p
- hsa-miR-455-3p
- hsa-miR-551b-3p
- hsa-miR-558
- hsa-miR-335-3p
- hsa-miR-4288
- hsa-miR-449b-3p
- hsa-miR-1269a
- hsa-miR-527
- hsa-miR-518a-3p
- hsa-miR-550a-5p
- hsa-miR-3065-3p
- hsa-miR-582-3p
- hsa-miR-146b-3p
- hsa-miR-544a
- hsa-miR-548m
- hsa-miR-548x-3p
- hsa-miR-449a
- hsa-miR-182-3p
- hsa-miR-2276-3p
- hsa-miR-606
- hsa-miR-511-5p
- hsa-miR-541-3p
- hsa-miR-1256
